Organism: Mus musculus
Source: Mouse Genome Informatics, Mammalian Phenotype annotations of single-gene genotypes

Genes whose perturbation gives this phenotype (182):
- Ncor1: Ncor1<tm1Rsd>/Ncor1<tm1Rsd> PMID:11030619
- Nfe2l1: Nfe2l1<tm1Ywk>/Nfe2l1<tm1Ywk> PMID:9501099
- Ufl1: Ufl1<tm1a(EUCOMM)Wtsi>/Ufl1<tm1a(EUCOMM)Wtsi> PMID:25952549
- Bsg: Bsg<tm1Tmu>/Bsg<tm1Tmu> PMID:9501026
- Fgd5: Fgd5<em1(IMPC)Mbp>/Fgd5<+>
- Kras: Kras<tm1Tyj>/Kras<tm1Tyj> PMID:9334313
- Pign: Pign<em1(IMPC)Mbp>/Pign<+>
- Thoc2: Thoc2<em1Gecz>/Y PMID:38331934
- Hgf (hepatocyte growth factor): Hgf<tm1Cbm>/Hgf<tm1Cbm> PMID:7854452; Hgf<tm1Kita>/Hgf<tm1Kita> PMID:7854453; Hgf<tm1Cbm>/Hgf<+> PMID:7854452
- Prex1: Prex1<tm1Hcew>/Prex1<tm1Hcew> PMID:16243035
- Nup210: Nup210<em1(IMPC)Mbp>/Nup210<em1(IMPC)Mbp>
- Ccdc134: Ccdc134<tm1.2Jhua>/Ccdc134<tm1.2Jhua> PMID:29115376
- C1qtnf2: C1qtnf2<tm1Lex>/C1qtnf2<tm1Lex> PMID:31439668
- Chsy1: Chsy1<em1(IMPC)Mbp>/Chsy1<em1(IMPC)Mbp>
- Chchd2: Chchd2<em1(IMPC)Mbp>/Chchd2<em1(IMPC)Mbp>
- Jak2: Jak2<tm2.1Kpf>/Jak2<tm2.1Kpf> PMID:24169825
- 2610008E11Rik: 2610008E11Rik<em1(IMPC)Mbp>/2610008E11Rik<em1(IMPC)Mbp>
- Eif3e: Eif3e<tm1Fshb>/Eif3e<+> PMID:30087825
- Snord116: Snord116<tm1.1Uta>/Snord116<+>
- Tph2 (tryptophan hydroxylase 2): Tph2<em1(IMPC)Mbp>/Tph2<+>
- Id3: Id3<em1(IMPC)Mbp>/Id3<em1(IMPC)Mbp>
- Pdgfb: Pdgfb<tm1Cbet>/Pdgfb<tm1Cbet> PMID:7958863
- Tbx3: Tbx3<tm1Pa>/Tbx3<tm1Pa> PMID:12668638
- Xpa: Xpa<tm1Hvs>/Xpa<tm1Hvs> PMID:7675086
- Ube2g1 (ubiquitin-conjugating enzyme E2G 1): Ube2g1<tm1b(EUCOMM)Hmgu>/Ube2g1<tm1b(EUCOMM)Hmgu>
- Sowaha: Sowaha<em1(IMPC)Mbp>/Sowaha<em1(IMPC)Mbp>
- Bcs1l: Bcs1l<tm1.1Levp>/Bcs1l<tm1.1Levp> PMID:21274865
- Kdm1a: Kdm1a<tm1(NCOM)Mfgc>/Kdm1a<+>
- Mta1: Mta1<em1(IMPC)Ccpcz>/Mta1<+>
- Glb1: Glb1<tm1Jmat>/Glb1<tm1Jmat> PMID:9337086
- Pdlim7 (PDZ and LIM domain 7): Pdlim7<em1(IMPC)Mbp>/Pdlim7<em1(IMPC)Mbp>
- Oprl1: Oprl1<em1(IMPC)Mbp>/Oprl1<em1(IMPC)Mbp>
- Grik5: Grik5<em1(IMPC)Mbp>/Grik5<em1(IMPC)Mbp>
- Cxcr2: Cxcr2<tm1(IL8RB)Dktr>/Cxcr2<tm1(IL8RB)Dktr> PMID:16094689
- Ercc5: Ercc5<tm1Shm>/Ercc5<tm1Shm> PMID:10022922
- Gata1: Gata1<Plt13>/Y PMID:16966598
- Garem1: Garem1<em1(IMPC)Mbp>/Garem1<em1(IMPC)Mbp>
- Spen: Spen<tm1Hon>/Spen<tm1Hon> PMID:12594956
- Gh: Gh<Sma1>/Gh<Sma1> PMID:14726450; Gh<Sma1>/Gh<+> PMID:14726450
- Zfpm2: Zfpm2<tm1Sho>/Zfpm2<tm1Sho> PMID:10892744
- Dagla: Dagla<tm1a(EUCOMM)Wtsi>/Dagla<tm1a(EUCOMM)Wtsi>
- Epor: Epor<tm1Cos>/Epor<tm1Cos> PMID:8566749; Epor<tm1Jae>/Epor<tm1Jae> PMID:7553874; Epor<tm1Lizon>/Epor<tm1Lizon> PMID:8799165
- Wipi1: Wipi1<em1(IMPC)Mbp>/Wipi1<em1(IMPC)Mbp>
- Tmod3: Tmod3<Gt(RRF004)Byg>/Tmod3<Gt(RRF004)Byg> PMID:24159174
- Myb: Myb<tm1Ssp>/Myb<tm1Ssp> PMID:1709592
- Msi2: Msi2<em1(IMPC)Mbp>/Msi2<em1(IMPC)Mbp>
- Pde5a: Pde5a<em1(IMPC)Mbp>/Pde5a<+>
- Dnmt3b: Dnmt3b<tm1Enl>/Dnmt3b<tm1Enl> PMID:16501171
- Rdh10: Rdh10<trex>/Rdh10<trex> PMID:17473173
- Cdk13: Cdk13<tm1a(EUCOMM)Hmgu>/Cdk13<tm1a(EUCOMM)Hmgu> PMID:31440507; Cdk13<tm1d(EUCOMM)Hmgu>/Cdk13<tm1d(EUCOMM)Hmgu> PMID:31440507
- Crbn: Crbn<tm1Csp>/Crbn<tm1Csp> PMID:23349485
- Lig1: Lig1<tm1Dwm>/Lig1<tm1Dwm> PMID:8696349
- Dnase1l3: Dnase1l3<em1(IMPC)Mbp>/Dnase1l3<em1(IMPC)Mbp>
- Epo: Epo<tm1Jae>/Epo<tm1Jae> PMID:7553874
- Taar8b: Taar8b<em1(IMPC)Mbp>/Taar8b<em1(IMPC)Mbp>
- Nodal (nodal growth differentiation factor): Nodal<tm1Mku>/Nodal<tm1.1Mku> PMID:11311163
- Rps27l: Rps27l<Gt(IST11658B7)Tigm>/Rps27l<Gt(IST11658B7)Tigm> PMID:25144937
- Pank1: Pank1<em1(IMPC)Mbp>/Pank1<em1(IMPC)Mbp>
- Pkdcc: Pkdcc<em1(IMPC)Mbp>/Pkdcc<+>
- Mapk14: Mapk14<tm1Mka>/Mapk14<tm1Mka> PMID:10943842
- Zfp236: Zfp236<em1(IMPC)Mbp>/Zfp236<+>
- Tnn: Tnn<em1(IMPC)Mbp>/Tnn<em1(IMPC)Mbp>
- Asic3: Asic3<em1(IMPC)Mbp>/Asic3<em1(IMPC)Mbp>
- Snx27: Snx27<tm1Lslo>/Snx27<tm1Lslo> PMID:21300787
- Mthfd2: Mthfd2<tm1Rmk>/Mthfd2<tm1Rmk> PMID:12024029
- Pdcd7: Pdcd7<em1(IMPC)Mbp>/Pdcd7<+>
- Fah: Fah<em1(IMPC)Mbp>/Fah<+>
- Zfpm1: Zfpm1<tm1Sho>/Zfpm1<tm1Sho> PMID:9553047; Zfpm1<tm2Sho>/Zfpm1<tm2Sho> PMID:9553047
- Lhcgr: Lhcgr<tm1(KOMP)Vlcg>/Lhcgr<tm1(KOMP)Vlcg>
- Slc20a1: Slc20a1<tm1.2Lbek>/Slc20a1<tm1.2Lbek> PMID:20161774
- Il17ra: Il17ra<em1(IMPC)Mbp>/Il17ra<em1(IMPC)Mbp>
- Zbtb16: Zbtb16<em1(IMPC)Mbp>/Zbtb16<em1(IMPC)Mbp>
- Ccdc124: Ccdc124<tm1b(KOMP)Wtsi>/Ccdc124<tm1b(KOMP)Wtsi>
- Senp1: Senp1<Gt(XG001)Byg>/Senp1<Gt(XG001)Byg> PMID:17981124; Senp1<tm1.1Wami>/Senp1<tm1.1Wami> PMID:20457756
- Cnot3: Cnot3<tm1.1Tya>/Cnot3<+> PMID:21897366
- Ythdf3: Ythdf3<em1(IMPC)Mbp>/Ythdf3<em1(IMPC)Mbp>
- Cdk5rap3: Cdk5rap3<tm1b(EUCOMM)Hmgu>/Cdk5rap3<tm1b(EUCOMM)Hmgu> PMID:30635284
- Maf: Maf<em1(IMPC)Mbp>/Maf<+>
- Plxna4: Plxna4<em1(IMPC)Mbp>/Plxna4<em1(IMPC)Mbp>
- Sema6c: Sema6c<em1(IMPC)Mbp>/Sema6c<em1(IMPC)Mbp>
- Socs3: Socs3<tm1Wsa>/Socs3<tm1Wsa> PMID:11481489
- Dusp1: Dusp1<tm1Brv>/Dusp1<tm1Brv> PMID:16814733
- Taar8c: Taar8c<em1(IMPC)Mbp>/Taar8c<em1(IMPC)Mbp>
- Ptpn11 (protein tyrosine phosphatase, non-receptor type 11): Ptpn11<tm1Bgn>/Ptpn11<tm1Bgn> PMID:15273746
- Ncoa3: Ncoa3<tm1Jxu>/Ncoa3<tm1Jxu> PMID:18957541
- Nthl1: Nthl1<em1(IMPC)Mbp>/Nthl1<em1(IMPC)Mbp>
- Ikbkb: Ikbkb<tm1Ver>/Ikbkb<tm1Ver> PMID:10195897
- Ahr: Ahr<tm1Bra>/Ahr<tm1Bra> PMID:8692887; Ahr<tm4.1Bra>/Ahr<tm4.1Bra> PMID:18660548
- Cysltr2: Cysltr2<em1(IMPC)Mbp>/Cysltr2<em1(IMPC)Mbp>
- Cdh5: Cdh5<tm3(Cdh5/Ctnna1)Dvst>/Cdh5<tm3(Cdh5/Ctnna1)Dvst> PMID:24567373
- Phkg1: Phkg1<tm1.1(KOMP)Vlcg>/Phkg1<tm1.1(KOMP)Vlcg>
- Fubp1: Fubp1<tm1.1Dlev>/Fubp1<tm1.1Dlev> PMID:26774856
- Cacna1i: Cacna1i<tm1b(KOMP)Wtsi>/Cacna1i<tm1b(KOMP)Wtsi>
- Hif1an (hypoxia-inducible factor 1, alpha subunit inhibitor): Hif1an<em1(IMPC)Mbp>/Hif1an<em1(IMPC)Mbp>
- Ccdc198 (coiled-coil domain containing 198): Ccdc198<em1Iad>/Ccdc198<em1Iad> PMID:37248239
- Gpc1: Gpc1<em1(IMPC)Mbp>/Gpc1<em1(IMPC)Mbp>
- Duox2: Duox2<em1(IMPC)Mbp>/Duox2<em1(IMPC)Mbp>
- Rbbp4: Rbbp4<em1(IMPC)Mbp>/Rbbp4<+>
- Padi4: Padi4<em1(IMPC)Mbp>/Padi4<em1(IMPC)Mbp>
- Siah1a: Siah1a<tm1Ddlb>/Siah1a<tm1Ddlb> PMID:11884614
- Cln8: Cln8<em1(IMPC)Mbp>/Cln8<em1(IMPC)Mbp>
- Eif4b: Eif4b<tm1.2Smoc>/Eif4b<tm1.2Smoc> PMID:34566982
- Sbf1: Sbf1<em1(IMPC)Mbp>/Sbf1<em1(IMPC)Mbp>
- Tgfbr2: Tgfbr2<em1(IMPC)Rbrc>/Tgfbr2<+>
- Rgl1: Rgl1<em1(IMPC)Mbp>/Rgl1<+>
- Ciapin1: Ciapin1<tm1Yzka>/Ciapin1<tm1Yzka> PMID:14970183
- Ffar3 (free fatty acid receptor 3): Ffar3<em1(IMPC)Mbp>/Ffar3<em1(IMPC)Mbp>
- Raf1: Raf1<tm1Bacc>/Raf1<tm1Bacc> PMID:11296228
- Rxra: Rxra<tm1Rev>/Rxra<tm1Rev> PMID:7926783
- Wbp11: Wbp11<em1Gcha>/Wbp11<+> PMID:33276377
- Trim61 (tripartite motif-containing 61): Trim61<em1(IMPC)Mbp>/Trim61<em1(IMPC)Mbp>
- Casp8: Casp8<kuche>/Casp8<kuche>; Casp8<em1(IMPC)Ccpcz>/Casp8<+>
- Rbm10: Rbm10<em1(IMPC)Mbp>/Rbm10<+>
- Dicer1: Dicer1<tm1Gz>/Dicer1<tm1Gz> PMID:15613470
- Meis2: Meis2<tm1.2Zkoz>/Meis2<tm1.2Zkoz> PMID:26545946
- Reg3b: Reg3b<em1(IMPC)Mbp>/Reg3b<em1(IMPC)Mbp>
- Zrsr2: Zrsr2<em1(IMPC)Mbp>/Zrsr2<em1(IMPC)Mbp>
- Runx2: Runx2<tm1Kish>/Runx2<tm1Kish> PMID:10049712
- Glmp (glycosylated lysosomal membrane protein): Glmp<tm1Lex>/Glmp<tm1Lex>
- Jup (junction plakoglobin): Jup<tm1Kem>/Jup<tm1Kem> PMID:8954745
- Ubqln4: Ubqln4<em1(IMPC)Mbp>/Ubqln4<em1(IMPC)Mbp>
- Prox1: Prox1<tm1Gco>/Prox1<tm1Gco> PMID:10888866
- Pou2f1: Pou2f1<tm1Shrp>/Pou2f1<tm1Shrp> PMID:14729950
- Il17a: Il17a<em1(IMPC)Mbp>/Il17a<em1(IMPC)Mbp>
- Sinhcaf: Sinhcaf<tm1.2Hmd>/Sinhcaf<tm1.2Hmd> PMID:30070635
- Tnfaip8l1: Tnfaip8l1<em1(IMPC)Mbp>/Tnfaip8l1<em1(IMPC)Mbp>
- Mtap: Mtap<em1(IMPC)Mbp>/Mtap<+>
- Adar: Adar<tm1Phs>/Adar<tm1Phs> PMID:14615479; Adar<tm2Phs>/Adar<tm2Phs> PMID:14615479
- Cacna1c: Cacna1c<em1(IMPC)Mbp>/Cacna1c<+>
- Pbrm1: Pbrm1<tm1Rtj>/Pbrm1<tm1Rtj> PMID:15601824
- Brd1: Brd1<tm1Hko>/Brd1<tm1Hko> PMID:21753189
- Pax6: Pax6<em1(IMPC)Mbp>/Pax6<+>
- Ada: Ada<tm1Mw>/Ada<tm1Mw> PMID:7731963
- Muc5b: Muc5b<em1(IMPC)Mbp>/Muc5b<em1(IMPC)Mbp>
- Adrb2: Adrb2<em1(IMPC)Mbp>/Adrb2<em1(IMPC)Mbp>
- Rigi: Rigi<em1(IMPC)Mbp>/Rigi<em1(IMPC)Mbp>
- Fli1: Fli1<tm1Dkw>/Fli1<tm1Dkw> PMID:10891501
- Pfkm: Pfkm<em1(IMPC)Mbp>/Pfkm<+>
- Klf1: Klf1<tm1Nimr>/Klf1<tm1Nimr> PMID:7753194
- Mycn: Mycn<tm1Knd>/Mycn<tm1Knd> PMID:8404543; Mycn<tm1Fwa>/Mycn<tm1Fwa> PMID:9520320
- Malrd1: Malrd1<em1(IMPC)Mbp>/Malrd1<em1(IMPC)Mbp>
- Xbp1: Xbp1<tm1Glm>/Xbp1<tm1Glm> PMID:10652269
- Bcar1: Bcar1<tm1Hhi>/Bcar1<tm1Hhi> PMID:9697697
- Anks6 (ankyrin repeat and sterile alpha motif domain containing 6): Anks6<tm1d(KOMP)Wtsi>/Anks6<tm1d(KOMP)Wtsi> PMID:32886109
- Rb1 (RB transcriptional corepressor 1): Rb1<tm1Brd>/Rb1<tm1Brd> PMID:1406932; Rb1<tm1Tyj>/Rb1<tm1Tyj> PMID:1406933
- Cthrc1: Cthrc1<em1(IMPC)Mbp>/Cthrc1<em1(IMPC)Mbp>
- Arhgef2: Arhgef2<em1(IMPC)Mbp>/Arhgef2<em1(IMPC)Mbp>
- Jarid2: Jarid2<jumonji>/Jarid2<jumonji> PMID:12915229
- Shank1: Shank1<em1(IMPC)Mbp>/Shank1<em1(IMPC)Mbp>
- Eloa: Eloa<em1(IMPC)Mbp>/Eloa<+>
- Kcnn4: Kcnn4<em1(IMPC)Ccpcz>/Kcnn4<em1(IMPC)Ccpcz>
- Ssr1: Ssr1<em1(IMPC)Mbp>/Ssr1<+>
- Cdh11: Cdh11<em1(IMPC)Mbp>/Cdh11<em1(IMPC)Mbp>
- Sugp1: Sugp1<em1(IMPC)Mbp>/Sugp1<+>
- Bmpr1b: Bmpr1b<em1(IMPC)Mbp>/Bmpr1b<em1(IMPC)Mbp>
- Ybx1: Ybx1<tm1Tuch>/Ybx1<tm1Tuch> PMID:17082189
- Etv6: Etv6<em1(IMPC)Rbrc>/Etv6<+>
- Meis3: Meis3<tm1b(EUCOMM)Hmgu>/Meis3<tm1b(EUCOMM)Hmgu>
- Met (met proto-oncogene, receptor tyrosine kinase): Met<tm1Cbm>/Met<tm1Cbm> PMID:7651534
- Ccbe1: Ccbe1<tm1Mlkn>/Ccbe1<tm1Mlkn> PMID:23426945; Ccbe1<em1(IMPC)Mbp>/Ccbe1<+>
- Bst2: Bst2<em1(IMPC)Mbp>/Bst2<em1(IMPC)Mbp>
- Cbfb: Cbfb<tm1Ppl>/Cbfb<+> PMID:8929537
- Adgrl4: Adgrl4<em1(IMPC)Mbp>/Adgrl4<em1(IMPC)Mbp>
- Gal3st1: Gal3st1<em1(IMPC)Rbrc>/Gal3st1<em1(IMPC)Rbrc>
- Akap13: Akap13<em1(IMPC)Mbp>/Akap13<em1(IMPC)Mbp>
- Fmo5: Fmo5<em1(IMPC)Mbp>/Fmo5<em1(IMPC)Mbp>
- Ncoa6: Ncoa6<tm1.1Jkr>/Ncoa6<tm1.1Jkr> PMID:12446700
- Hectd3: Hectd3<tm1(NCOM)Cmhd>/Hectd3<tm1(NCOM)Cmhd>
- Sox21: Sox21<em1(IMPC)Mbp>/Sox21<em1(IMPC)Mbp>
- Epha3: Epha3<em1(IMPC)Mbp>/Epha3<em1(IMPC)Mbp>
- Lhx2: Lhx2<tm1Dra>/Lhx2<tm1Dra> PMID:9247336
- Adamts3: Adamts3<tm1.2Itl>/Adamts3<tm1.2Itl> PMID:26446156
- Il9: Il9<em1(IMPC)Mbp>/Il9<em1(IMPC)Mbp>
- Hacd3: Hacd3<em1(IMPC)Mbp>/Hacd3<em1(IMPC)Mbp>
- Kif9: Kif9<em1(IMPC)Mbp>/Kif9<em1(IMPC)Mbp>
- Pof1b: Pof1b<em1(IMPC)Mbp>/Pof1b<em1(IMPC)Mbp>
- Kat6a: Kat6a<tm1Iki>/Kat6a<tm1Iki> PMID:16702405
- Zfc3h1: Zfc3h1<em1(IMPC)Mbp>/Zfc3h1<+>
- Btbd2: Btbd2<em1(IMPC)Mbp>/Btbd2<em1(IMPC)Mbp>
- Hoxa4: Hoxa4<em1(IMPC)Mbp>/Hoxa4<em1(IMPC)Mbp>
- Il9r: Il9r<em1(IMPC)Mbp>/Il9r<em1(IMPC)Mbp>
- Dennd1a: Dennd1a<em1Jgfu>/Dennd1a<em1Jgfu> PMID:30884041

Further genes annotated to more specific terms (128):
- Abhd6 (abhydrolase domain containing 6)
- Acsl5 (acyl-CoA synthetase long-chain family member 5)
- Agt (angiotensinogen)
- Aip (aryl-hydrocarbon receptor-interacting protein)
- Arf6 (ARF GTPase 6)
- Arhgap1 (Rho GTPase activating protein 1)
- Arid3a (AT-rich interaction domain 3A)
- Arih2 (ariadne RBR E3 ubiquitin protein ligase 2)
- Atp11a (ATPase, class VI, type 11A)
- Atp6ap2 (ATPase, H+ transporting, lysosomal accessory protein 2)
- Atr (ataxia telangiectasia and Rad3 related)
- Bag1 (BCL2-associated athanogene 1)
- Bag3 (BCL2-associated athanogene 3)
- Bmp5 (bone morphogenetic protein 5)
- C1qtnf7 (C1q and tumor necrosis factor related protein 7)
- Ccdc3 (coiled-coil domain containing 3)
- Ccdc92 (coiled-coil domain containing 92)
- Ccng1 (cyclin G1)
- Ces1d (carboxylesterase 1D)
- Chst14 (carbohydrate sulfotransferase 14)
- Cnot6l (CCR4-NOT transcription complex, subunit 6-like)
- Creld2 (cysteine-rich with EGF-like domains 2)
- Cxcl14 (C-X-C motif chemokine ligand 14)
- Ddrgk1 (DDRGK domain containing 1)
- Dedd (death effector domain-containing)
- Dhfr (dihydrofolate reductase)
- Dnajb9 (DnaJ heat shock protein family (Hsp40) member B9)
- Drd2 (dopamine receptor D2)
- Dyrk1a (dual-specificity tyrosine phosphorylation regulated kinase 1a)
- Efemp1 (epidermal growth factor-containing fibulin-like extracellular matrix protein 1)
- Eif2ak4 (eukaryotic translation initiation factor 2 alpha kinase 4)
- Eif3m (eukaryotic translation initiation factor 3, subunit M)
- Eif6 (eukaryotic translation initiation factor 6)
- Ern1 (endoplasmic reticulum to nucleus signalling 1)
- Fabp2 (fatty acid binding protein 2, intestinal)
- Fabp5 (fatty acid binding protein 5, epidermal)
- Fabp6 (fatty acid binding protein 6)
- Fbxl3 (F-box and leucine-rich repeat protein 3)
- Fbxo38 (F-box protein 38)
- G0s2 (G0/G1 switch gene 2)
- Gab1 (growth factor receptor bound protein 2-associated protein 1)
- Gcgr (glucagon receptor)
- Ghr (growth hormone receptor)
- Gm16364 (predicted gene 16364)
- Gnmt (glycine N-methyltransferase)
- Gper1 (G protein-coupled estrogen receptor 1)
- Grb14 (growth factor receptor bound protein 14)
- Greb1l (growth regulation by estrogen in breast cancer-like)
- Hbb-b1 (hemoglobin, beta adult major chain)
- Hemgn (hemogen)
- Hlx (H2.0-like homeobox)
- Ikzf1 (IKAROS family zinc finger 1)
- Ilrun (inflammation and lipid regulator with UBA-like and NBR1-like domains)
- Ing5 (inhibitor of growth family, member 5)
- Jund (jun D proto-oncogene, AP-1 transcription factor subunit)
- Kcnq1ot1 (KCNQ1 overlapping transcript 1)
- Kiss1 (KiSS-1 metastasis-suppressor)
- Kiss1r (KISS1 receptor)
- Kitl (kit ligand)
- Kl (klotho)
- Kmt2a (lysine (K)-specific methyltransferase 2A)
- Lgr4 (leucine-rich repeat-containing G protein-coupled receptor 4)
- Lncenc1 (long non-coding RNA, embryonic stem cells expressed 1)
- Lrrc8c (leucine rich repeat containing 8 family, member C)
- Lsr (lipolysis stimulated lipoprotein receptor)
- Macroh2a2 (macroH2A.2 histone)
- Mapk6 (mitogen-activated protein kinase 6)
- Mapk8ip1 (mitogen-activated protein kinase 8 interacting protein 1)
- Mbd5 (methyl-CpG binding domain protein 5)
- Mbtd1 (mbt domain containing 1)
- Mdk (midkine)
- Mdm2 (MDM2 proto-oncogene)
- Meis1 (Meis homeobox 1)
- Mgat3 (mannoside acetylglucosaminyltransferase 3)
- Mirc13
- Mocos (molybdenum cofactor sulfurase)
- Mstn (myostatin)
- Negr1 (neuronal growth regulator 1)
- Nf1 (neurofibromin 1)
- Nfe2l2 (nuclear factor, erythroid derived 2, like 2)
- Nono (non-POU-domain-containing, octamer binding protein)
- Notch3 (notch 3)
- Or12d17 (olfactory receptor family 12 subfamily D member 17)
- Pbx1 (pre B cell leukemia homeobox 1)
- Pik3c2g (phosphatidylinositol-4-phosphate 3-kinase catalytic subunit type 2 gamma)
- Pla2g1b (phospholipase A2, group IB, pancreas)
- Pnlip (pancreatic lipase)
- Pogz (pogo transposable element with ZNF domain)
- Prl (prolactin)
- Psap (prosaposin)
- Ptn (pleiotrophin)
- Rcan2 (regulator of calcineurin 2)
- Rela (Rela proto-oncogene, NFKB subunit)
- Rnaseh2b (ribonuclease H2, subunit B)
- Rpl5 (ribosomal protein L5)
- Saa3 (serum amyloid A 3)
- Selenbp1 (selenium binding protein 1)
- Sertad2 (SERTA domain containing 2)
- Sgms1 (sphingomyelin synthase 1)
- Sh3pxd2a (SH3 and PX domains 2A)
- Sik3 (SIK family kinase 3)
- Slc25a24 (solute carrier family 25 (mitochondrial carrier, phosphate carrier), member 24)
- Slc39a14 (solute carrier family 39 (zinc transporter), member 14)
- Snord50a
- Snord50b
- Sox17 (SRY (sex determining region Y)-box 17)
- Sp3 (trans-acting transcription factor 3)
- Sptbn1 (spectrin beta, non-erythrocytic 1)
- Sra1 (steroid receptor RNA activator 1)
- Stard10 (StAR related lipid transfer domain containing 10)
- Stard4 (StAR related lipid transfer domain containing 4)
- Tacc3 (transforming, acidic coiled-coil containing protein 3)
- Tcea1 (transcription elongation factor A (SII) 1)
- Thra (thyroid hormone receptor alpha)
- Tkt (transketolase)
- Tmem248 (transmembrane protein 248)
- Tmem263 (transmembrane protein 263)
- Tnip1 (TNFAIP3 interacting protein 1)
- Tox (thymocyte selection-associated high mobility group box)
- Trp53 (transformation related protein 53)
- Tsc1 (TSC complex subunit 1)
- Tsc2 (TSC complex subunit 2)
- Ttc7 (tetratricopeptide repeat domain 7)
- Wt1 (WT1 transcription factor)
- Wwox (WW domain-containing oxidoreductase)
- Xirp2 (xin actin-binding repeat containing 2)
- Zbtb22 (zinc finger and BTB domain containing 22)
- Zfp521 (zinc finger protein 521)

Phenotype: small liver
reduced size of the liver
Identifier: MP:0000601
Synonyms: decreased liver size; reduced liver size
Parent terms: is a abnormal liver size
Child terms with annotated genes: liver hypoplasia (61); decreased liver weight (106)
